Organism: Candida parapsilosis CDC317
Source: Gene Ontology annotations
Aspect: biological process
Evidence codes: IEA electronic annotation

Genes annotated directly (2):
- CPAR2_600670 (uncharacterized protein): acts upstream of or within, IEA
- VPS4 (AAA family ATPase): acts upstream of or within, IEA

GO term: mitotic nuclear membrane reassembly
The mitotic cell cycle process involving ESCRTIII that results in reformation of the nuclear envelope after mitotic nuclear division. In organisms undergoing closed mitosis this involves resealing or 'repair' of the nuclear envelope in the nuclear bridge.
Identifier: GO:0007084
Parent terms: is a nuclear membrane reassembly; is a mitotic nuclear membrane organization
